Organism: Homo sapiens
Source: Enrichr library Rummagene transcription factors
Set type: gene sets mined from supplementary tables of open-access papers
Resource: https://rummagene.com/

Genes (41):
ASCL2, ATF2, ATF3, BHLHE40, CBFB, DACH1, E2F2, EGR3, EHF, ESRRG, ETV1, FOXL2, FOXP1, GABPB1, GATA3, GTF2I, HOXA9, KCNIP3, KLF6, LHX3, MTF1, NEUROG3, NFAT5, NFE2L1, NKX2-5,
NKX3-1, NR1H3, NR1H4, NR1I3, OLIG2, PBX2, PHOX2A, POU1F1, POU3F4, POU4F2, RREB1, SMAD5, SOX9, SPDEF, ZEB2, ZNF217

Gene set: PMC4147899-supp Btu446 Schacht Supplementary Material Revised final.pdf-2-BCL6 BCL6
Study: PMC4147899
